Organism: Gallus gallus
Source: Gene Ontology annotations
Aspect: biological process
Evidence codes: IBA biological aspect of ancestor; IEA electronic annotation

Genes annotated directly (4):
- IL12B (interleukin 12B): involved in, IBA; IEA
- CRLF2 (cytokine receptor-like factor 2): involved in, IBA
- IL12A (interleukin 12A): involved in, IBA; IEA
- IL12B2 (interleukin 12 beta 2): involved in, IBA

Genes annotated directly: involved in, IEA (5):
A0A8V0ZVG0 STAT4 PLCB1 JAK2 TYK2

GO term: interleukin-12-mediated signaling pathway
The series of molecular signals initiated by interleukin-12 binding to its receptor on the surface of a target cell, and ending with the regulation of a downstream cellular process, e.g. transcription.
Identifier: GO:0035722
Synonyms: IL-12-mediated signaling pathway; interleukin-12-mediated signalling pathway
Parent terms: is a cytokine-mediated signaling pathway; part of cellular response to interleukin-12
